Organism: Homo sapiens
Source: ChEA3 tissue library, urinary
Content: genes co-expressed with the factor in samples of this tissue

Co-expressed genes (300):
TNFAIP3, UBAP1, TREM1, GEM, PPTC7, ICAM1, NFKBIA, TIMP1, CD55, RAB7A, CSGALNACT2, MAMLD1, ELK3, PLAUR, SNX9, CLDND1, BHLHE40, INHBA, MMP19, ERRFI1, TNFAIP6, ADM, PANX1, MEDAG, HIVEP2,
UBE2H, CTSL, ARFGAP3, ELL2, SLC7A2, RP4-756H11.5, IER3, HSPA5, PTGS2, THAP2, STC1, CCL20, MAP3K8, NFKB1, ITPRIP, TRAF1, NFKBIZ, BCL3, MAP1LC3B, GS1-124K5.12, ETS1, RIPK2, IL1B, NKX3-1, SELE,
PTPN12, CXCL2, CSF3, SYTL3, RP1-229K20.5, SERTAD2, SLC39A14, LIF, CXCL3, OSER1, B3GNT5, ALG2, PTPN1, SERPINB8, PTP4A1, HBEGF, KLF10, TICAM1, PILRA, TPM4, ANXA5, CLMP, LHFPL2, CMA1, OSMR,
CD68, IL6, KLF6, ACVR1, STX11, CHMP1B, SDCBP, CEBPB, TRIB1, RP11-872D17.8, PTPRH, PPP1R15A, KIR3DL2, MSN, SLC43A3, IL24, CTSG, FPR1, CREM, PRDM1, FAM180A, NFKB2, AQP9, NFKBIE, ABCA1,
TREML3P, RASD2, NIPA2, KLF7, CCL3L3, PPP3CC, ZHX2, ATP5MFP6, MXD1, ZDHHC9, PRNP, HBP1, B4GALT5, GPR84, GPRC5A, IFNGR1, CD109, KCMF1, GPR68, PID1, RABGEF1, CXCL5, SH3BGRL3, CHSY1, CHST11,
CXCL8, ZSWIM6, OR7E115P, CST7, SLC2A1, TGIF1, UPP1, RP11-314N13.10, S100A10, SQSTM1, PHLDA1, IL1R1, TIPARP, TM4SF1, SLAMF1, RASA3, SPRY2, TGFB3, CTD-2010I16.1, PMP22, DNAJB11, USP12, GFPT2, IL1RN, PLIN2,
FAS, RNF39, LIPN, SNAI2, CTD-2262B20.1, BMP2, IL18R1, NPC1, TFE3, MPZL1, EGFR, YWHAG, SGPP2, PRG4, EREG, FGF2, LAMP2, KCNK1, CLCF1, CD44, OR5B21, OPN3, NFATC2, CCL3, RELB,
SERPINE2, NRBP1, STOM, CDCP1, ABI1, CHST15, NCOA7, CRY1, FZD10, RP11-792A8.3, GZMB, CLIC1, SERPINB2, CEBPD, BDKRB1, CREG1, RNF145, PNPLA8, ADAMTS9, RAB31, IL1R2, CTC-788C1.2, GLIS3, ZC3H12C, YBX3,
MSANTD3, RPS2P44, TES, KCTD9, IL2RA, HK2, UGDH, TLL1, HIF1A, RRAGA, SIRPA, ZFAND5, SQOR, GADD45A, LRRC8C, PNRC1, ZXDB, LURAP1L, BIRC2, FKBP5, SRGN, TNIP1, SMOX, TNFRSF1A, SUSD6,
MAPK6, DDIT3, KIR2DL5A, UGCG, SERINC1, SNAI1, MAP2K1, AC079325.6, SERINC3, SPSB1, KIR2DS3, TP53BP2, LRRFIP1, BIRC3, KIR2DL5B, TLR2, ZFP36, KIR3DP1, PITPNC1, HSP90B1, SIAH2, SBDS, C11orf24, PDE4B, ARID5B,
PELI1, GNG12, PIK3R5, UFM1, BCAR3, CXCL1, FA2H, MYO1B, RP11-589M4.4, RELA, TNFSF8, DDIT4, GU182355.5, MMP2, CPA3, KDELR2, GU182360.3, TBC1D25, NOD2, FEM1C, MCEMP1, TREML5P, HEXB, MCL1, ERN1,
STAM, THBD, CD63, JOSD1, ADGRE5, PHC2, LRRC8A, IFRD1, CYLD, ARMC12, SGCE, IL33, KCTD10, PATL1, USP36, LPXN, NANOGP9, GPR183, PI4K2A, GOLT1B, NDRG1, SH3PXD2B, SLC31A2, DSE, AHNAK2

Transcription factor: NFIL3 (nuclear factor, interleukin 3 regulated)
